Structure: antennal lobe glomerulus VA6
Species: Drosophila melanogaster
Database: Alliance of Genome Resources curated wild-type expression
Description: Ventro-anterior glomerulus of the adult antennal lobe. It lies ventral to glomerulus DA4 and dorsolateral to glomerulus VM5. It is larger in males than females (Grabe et al, 2016).
Identifier: FBbt:00003938
Synonyms: antennal glomerulus VA6
Parent terms: is a adult olfactory antennal lobe glomerulus

Genes expressed here (6):
- Or82a (Odorant receptor 82a): (adult stage, RNA in situ) PMID:16139209; (adult stage, in situ reporter) PMID:16139208; 1 more
- Or67d (Odorant receptor 67d): (adult stage, in situ reporter) PMID:16139208; (adult stage, in situ reporter) PMID:16139209; 2 more
- sNPF (short neuropeptide F precursor): (adult stage, immunohistochemistry) PMID:20575072; (adult stage, in situ reporter) PMID:20575072
- Or83c (Odorant receptor 83c): (adult stage, in situ reporter) PMID:15247920
- hec (hector): (adult stage, in situ reporter) PMID:22140564
- Gr64b (Gustatory receptor 64b): (adult stage, in situ reporter) PMID:25702577
